# NAD+ binding

Organism: Drosophila melanogaster
Source: Gene Ontology annotations
Aspect: molecular function
Evidence codes: IBA biological aspect of ancestor; IEA electronic annotation

Binding to the oxidized form, NAD, of nicotinamide adenine dinucleotide, a coenzyme involved in many redox and biosynthetic reactions.

Genes annotated directly (1):
- Uxs (UDP-xylose synthase): enables, IEA; IBA

Genes annotated directly: enables, IEA (8):
- Had1 (beta Hydroxy acid dehydrogenase 1)
- Had2 (beta Hydroxy acid dehydrogenase 2)
- Mtpalpha (Mitochondrial trifunctional protein alpha subunit)
- Sirt1 (Sirtuin 1)
- Sirt2 (Sirtuin 2)
- Sirt4 (Sirtuin 4)
- Sirt6 (Sirtuin 6)
- Sirt7 (Sirtuin 7)

Identifier: GO:0070403
Synonyms: NAD (oxidized) binding; oxidized NAD binding; oxidized nicotinamide adenine dinucleotide binding
Parent terms: is a anion binding; is a NAD binding
